Organism: Homo sapiens
Source: Harmonizome dataset DGIdb Drug Targets 2026
Set type: drug
Association: protein-drug associations by data aggregation and curation
Measurement: association by data aggregation

Genes (11):
- DDR2 (discoidin domain receptor tyrosine kinase 2)
- VHL (von Hippel-Lindau tumor suppressor)
- SRC (SRC proto-oncogene, non-receptor tyrosine kinase)
- BCR (BCR activator of RhoGEF and GTPase)
- EML4 (EMAP like 4)
- ABL1 (ABL proto-oncogene 1, non-receptor tyrosine kinase)
- ALK (ALK receptor tyrosine kinase)
- BRAF (B-Raf proto-oncogene, serine/threonine kinase)
- LCK (LCK proto-oncogene, Src family tyrosine kinase)
- YES1 (YES proto-oncogene 1, Src family tyrosine kinase)
- IDH1 (isocitrate dehydrogenase (NADP(+)) 1)

Set: SARACATINIB
Link: https://dgidb.org/results?searchType=drug&searchTerms=SARACATINIB
